Organism: Homo sapiens
Source: Harmonizome dataset HMDB Metabolites of Enzymes
Set type: metabolite
Association: protein-metabolite associations by manual literature curation
Measurement: association by literature curation

Genes (34):
- APOA1 (apolipoprotein A1)
- APOA4 (apolipoprotein A4)
- APOA5 (apolipoprotein A5)
- APOB (apolipoprotein B)
- APOC3 (apolipoprotein C3)
- APOE (apolipoprotein E)
- CD36 (CD36 molecule (CD36 blood group))
- CEL (carboxyl ester lipase)
- CES1 (carboxylesterase 1)
- CETP (cholesteryl ester transfer protein)
- CPT1A (carnitine palmitoyltransferase 1A)
- CPT1B (carnitine palmitoyltransferase 1B)
- CPT2 (carnitine palmitoyltransferase 2)
- DGAT1 (diacylglycerol O-acyltransferase 1)
- DGAT2 (diacylglycerol O-acyltransferase 2)
- LIPA (lipase A, lysosomal acid type)
- LIPC (lipase C, hepatic type)
- LIPE (lipase E, hormone sensitive type)
- LIPF (lipase F, gastric type)
- LIPG (lipase G, endothelial type)
- LPL (lipoprotein lipase)
- MGLL (monoglyceride lipase)
- MOGAT1 (monoacylglycerol O-acyltransferase 1)
- MOGAT2 (monoacylglycerol O-acyltransferase 2)
- MOGAT3 (monoacylglycerol O-acyltransferase 3)
- MTTP (microsomal triglyceride transfer protein)
- P4HB (prolyl 4-hydroxylase subunit beta)
- PLB1 (phospholipase B1)
- PNLIP (pancreatic lipase)
- PNLIPRP1 (pancreatic lipase related protein 1)
- PNLIPRP2 (pancreatic lipase related protein 2 (gene/pseudogene))
- PNPLA3 (patatin like domain 3, 1-acylglycerol-3-phosphate O-acyltransferase)
- PNPLA4 (patatin like domain 4, phospholipase and triacylglycerol lipase)
- SLC27A1 (solute carrier family 27 member 1)

Gene set: TG(22:2(13Z,16Z)/20:4(5Z,8Z,11Z,14Z)/22:2(13Z,16Z))
Link: http://www.hmdb.ca/metabolites/HMDB54531
